Myopic astigmatism
Homo sapiens, Human Phenotype Ontology gene annotations

A condition where one or both of the two principal meridians focus in the front of the retina when the eye is at rest.

Identifier: HP:0500041
Parent terms: is a Astigmatism

Genes with this phenotype in their diseases (7):
- ARPC4 (actin related protein 2/3 complex subunit 4): developmental delay, language impairment, and ocular abnormalities (OMIM:620141, 1/7)
- BLOC1S3 (biogenesis of lysosomal organelles complex 1 subunit 3): Hermansky-Pudlak syndrome 8 (OMIM:614077, 1/6)
- CNGA3 (cyclic nucleotide gated channel subunit alpha 3): achromatopsia 2 (OMIM:216900, 2/2)
- COL1A2 (collagen type I alpha 2 chain): Cardiac-valvular Ehlers-Danlos syndrome (ORPHA:230851, occasional)
- KIF11 (kinesin family member 11): microcephaly with or without chorioretinopathy, lymphedema, or impaired intellectual development (OMIM:152950)
- TFE3 (transcription factor binding to IGHM enhancer 3): intellectual developmental disorder, X-linked, syndromic, with pigmentary mosaicism and coarse facies (OMIM:301066, 1/2)
- VARS1 (valyl-tRNA synthetase 1): neurodevelopmental disorder with microcephaly, seizures, and cortical atrophy (OMIM:617802, 1/2)
